Transcription factor: NAC058 (AT3G18400) (part 4 of 4)
Species: Arabidopsis thaliana
Database: AGRIS AtRegNet

DAP-seq targets, PMID 27203113, continued:
BEN1, AT2G29930, CYP86A7, AT3G46500, AT3G25870, SLP3, AT5G15050, BHLH101, AT4G39050, AT1G48980, EMB2107, FLS2, VDAC1, ADF5, AT1G16905, AT3G17560, AT3G55180, MUG1, AT2G14440, AT5G49770, RING, AT1G07160, AT5G07650, ICK1, AT5G52780,
AT5G22210, AT1G26410, AT2G29820, CYP735A2, AT2G21430, AT1G69572, PGSIP4, AT2G24240, CYP707A1, AT1G07760, AT1G04457, MCA2, BOR1, RTFL10, rps15ab, AT2G17043, ABCC10, MOS4, STP6, PP2-A15, AT4G19633, CLH2, AT1G07330, CYP718, AT3G53310,
AT5G32112, EIF3C, OCT5, PYL7, AT4G08750, bHLH38, AT2G34000, MC6, NAPRT2, AT4G25300, AT4G08800, AT1G34160, AT2G36261, PGAZAT, AT1G03920, AT2G24310, AT1G79630, AT5G19630, AT3G28940, FMO GS-OX4, AT3G30820, AT4G18650, AT1G49450, AT1G05562, APX5,
AT3G27860, AT4G07806, AT4G20190, AT5G28996, AT4G15970, AT3G25572, AT2G03850, AT2G27930, AT1G45120, ATSTE24, BCA5, AT2G21110, AT1G03070, HTA7, AT4G05494, AT4G34065, AT2G22795, AT3G28590, AT1G52460, AT1G47625, FAP1, AT2G33200, AT4G39670, AT5G40180, MYB40,
AT2G23100, AT3G56130, CYCP4;2, AT1G24485, AT5G67140, AT2G24080, CYC1BAT, FKBP15-1, AT2G43795, AT3G57958, CAB1, POLD4, AT2G14692, WRKY2, CYP94B1, HMGB1, SULTR4;1, CYCP4;1, AT1G60680, AT5G57610, AT3G21320, AT5G61970, UNE9, GAMMA-VPE, AT2G29790,
AT1G11690, ANK6, emb2204, AT3G21710, FER3, AT3G10526, AT5G44894, AT4G18840, AT4G09965, MYB50, emb1187, RL2, CYCB1;4, TTG1, LCR56, CASP2, AT5G11730, LOG2, AL7, AT5G27430, AT5G53540, AT5G24010, AT4G22900, AT5G26810, AT2G36470,
EDA2, AT3G58240, AT3G60920, AT5G56310, AT3G18120, AT1G69460, MEE16, AT2G28790, AT4G38940, AT2G06770, AT5G39460, AT3G24460, AAP1, IRT1, AT1G75090, AT2G03750, HIT3, GONST1, BBX30, AT1G15560, AGC1.7, ASP4, AT3G51360, FBR12, UBC9,
AT3G05602, AT4G05260, ACT12, AT3G11130, SPL5, AT4G10613, AT4G21215, AT3G28580, FOP1, PUB19, AT3G23040, 3xHMG-box2, AT1G62660, AT3G02120, HDG11, AT1G74410, RR16, DFR, AT3G22150, ATML1, AT1G31550, AT3G44510, PIN8, AT5G14995, AT2G31690,
AT3G56220, AT1G22160, PCFS4, CRR41, AT1G11810, AT2G35480, AT1G14810, AT1G20300, BSK9, GA2OX8, AT3G15356, ABCG33, PSB27, AT2G11190, AT4G30260, AT2G22530, LAC7, TBL11, AT1G61430, AT1G25300, MYB68, AT1G14560, AT3G28140, CYP86A4, NAP7,
OSM34, AT3G14452, AT5G60530, AT1G72460, AT4G35025, AT1G03250, AT4G25235, AT3G49130, AT5G43755, AT1G38185, ABCB12, WNK2, AT1G43610, NUDT10, MEE18, AT5G44572, AT3G51660, P4H5, AT1G18780, AT5G15265, AT1G44180, scpl10, AT1G65130, AT5G10210, AT3G03405,
AT5G24740, HIPP21, AT2G19010, CCR3, DUO3, AT3G11580, AT4G04145, NAC046, GulLO7, AAE12, AT1G23390, MAP65-9, AT5G38710, CYP71B27, AT2G29160, AT1G48598, AT5G54375, AT3G50230, AMT1;1, AT5G02580, AT3G27510, AT5G56452, AT4G13070, TPPB, AGP5,
PLA2-ALPHA, AT5G20181, AT2G43760, AT1G63100, AT3G21781, AT1G31400, THA1, AT4G24130, AT2G38590, YLS7, AT3G60490, AT3G58230, AT1G20920, AT5G54661, PSAF, PAR1, AT5G10660, AT5G42950, PLDALPHA3, AT1G01305, AT5G43065, AT1G30910, AT2G42550, PAS1, ACS8,
DPB, AT4G21910, AT3G50210, PP2-B5, RH8, AT5G28010, SEF, CYN, AT1G52660, OFP9, AT1G55035, AT1G21010, RLP36, ARR9, AT1G18060, RHS17, AT2G23650, AT5G36937, AT1G10417, AT5G63060, AT1G32030, AT5G65990, PTR1, AT3G15180, AT3G56180,
YAB2, AT1G23030, NAC075, AT4G09440, AT3G22136, AT1G62650, CYP71B10, NAC053, AT1G10750, EMB2766, AT1G67000, RKD4, AT3G16510, AT1G77480, AT5G44410, AT2G11970, AT5G16250, UGT87A2, MLO9, emb1211, AT2G43440, AMY2, AT4G26190, ABCG20, AT2G46170,
AT2G27130, AT1G68970, CNGC10, CRF7, GDH1, AT1G21440, HMGS, AT5G50930, AT1G21150, KNAT4, PLDP1, UCL1, STH, XERICO, NUC, SPP1, AT1G17400, AT1G70420, AT4G19460, AT1G27180, AT3G49070, PIRL2, AT3G17070, AT5G45650, AT4G00040,
AT4G21970, IAA10, AT4G37440, AT1G66430, AT2G39850, cPT5, AT1G22200, LGO, CYP81D6, WAKL2, AT1G58040, NTRB, ROPGEF11, HO3, AT2G46787, SHL1, AT5G52150, AT3G20280, AT1G76460, BRG3, ZPR1, TSBtype2, FBD1, AT2G25720, UGT73C7,
AT2G06140, PnsB5, TUB8, RTFL16, AT3G42430, AT1G09483, AT2G22070, OZF1, BAM2, ORC5, AT5G50150, AT5G40040, AT5G44540, AT3G11773, AT4G13040, ESK1, AT5G21080, SPIK, AMR1, CNGC19, RAP2.4, AT3G47342, NAC011, AT5G21910, HBI1,
CRR21, ERD1, FP3, AT2G17477, AT4G02870, AT5G02450, AT4G16500, AT5G45530, CINV1, CHX11, ADS1, AT3G51130, AT1G73480, AT3G43250, AT4G08360, AT1G49180, AT2G05040, AT1G56555, TIL, AT3G18720, AT4G19800, GSTU22, AT2G34360, AT5G03480, AT5G41761,
AT3G45680, AT5G10530, AT3G45510, MIPS2, ELF5A-1, AT3G07250, AT5G39030, AT1G56380, MEF18, AT2G05590, CA2, UMAMIT13, AT4G22485, AT1G12650, CPK18, AT3G45630, MYB109, AT2G04047, VPS28-2, PUB25, AT2G41450, ABCC14, AT4G29548, AT3G60960, AT4G15630,
AT1G52130, AT1G19540, AT1G09390, AT3G11380, AT5G37474, AT3G56590, AT5G56975, AT4G34930, BT1, DLAH, TPPJ, NATA1, FKBP53, TCL1, AT2G30942, CAD1, sks10, AT1G47578, GATA4, WOX2, AT2G44410, AT4G20000, NF-YC8, AT5G62770, LSH9,
CYP704B1, CRK25, SUC2, SLY2, AT4G32960, CYP707A2, GHR1, CLE1, CYP705A2, AT5G33421, AT4G18425, AT5G17760, AT5G46720, FAD6, AT1G47410, AT5G24100, AT4G08610, EMB2083, AT3G59110, AT2G03330, AT2G35750, AT1G29000, AT5G19250, GSTU2, AT2G16200,
ERL2, AT3G46240, AT3G08740, AT1G29640, AT2G43871, AT4G22217, AT4G26483, AT1G20130, AGL80, WRKY10, AT4G22490, AT1G44191, RHA2A, AT3G56480, PAP1, AT3G59370, AT2G01023, YUC7, AZG2, ASG3, AT1G07747, AT3G46385, AT1G69160, BGLU16, AT4G14819,
AT3G14250, LpxD1, AT1G22230, AT1G26380, AT1G29420, AT3G49140, AT2G04020, GATA20, AT5G23100, AT5G51880, CYSA, AT5G11480, AT1G64540, SULTR4;2, PRA8, AT3G04330, AT4G26580, AtMT4a, AT5G25300, AT5G01710, CPL2, ARI12, AT5G09940, FLA12, AT59,
BGAL10, AT5G10340, STP11, AT3G15940, AT1G11920, AT1G43883, RIK, SPPL5, MEE59, EXL2, CRK36, AT5G38000, AT1G42420, AT4G34730, AT2G18600, OPR2, AT3G05070, AT3G29156, AT3G56760, LCV2, AT3G48180, AT4G04120, AT4G09090, AT4G31690, AT5G14690,
AT5G25240, AT1G10385, AT3G46860, AT1G09640, AT1G70000, AT3G58590, MYB101, IMPA-5, APX3, PBS1, AT5G53680, AT3G60910, PPOX, AT1G23770, AT2G05060, AT3G15860, AT5G03990, SBT4.12, AHL1, AT1G53180, AT3G09915, SCPL11, ATE2F2, PBS3, AT5G13100,
UKL5, ZIP6, AT2G44230, AT1G32680, AT5G46060, AT5G10980, AT2G33430, AT2G24560, AT4G07950, FH4, PRA1.B6, PIN4, AT5G51730, STY1, BLH3, AT2G17850, SK7, WSD1, AT1G64035, AT4G11300, MYB77, AT4G20800, AT2G19460, AT5G05140, AK3,
AT1G04810, AT1G08400, AT4G29640, AT4G15520, AT1G17430, AT5G02940, AT2G47200, AT5G44760, AT5G40900, IDA, NCED3, NAC077, GulLO6, AT2G02430, AT4G21630, PAP85, AT5G43830, AT1G07070, PSD2, AT3G22160, SERAT1;1, CRK4, AT1G69730, AT5G49680, MGH3,
MLO2, AT1G33290, MIR173, ATCSLA09, AT5G11410, AT3G22723, EC1.4, CLE19, AT4G14190, AT2G36815, MRN1, AT5G03000, AT4G11040, AT3G26511, AT1G32385, AT3G11640, AR781, DUF7, AT5G05790, AT1G77280, AT4G12670, AT1G14270, AT4G13600, HHP1, AT5G64190,
AT1G68440, AT2G33420, AT2G27750, AT3G56230, WRKY31, AT5G43410, AT2G17160, CYCP2;1, AT4G36170, AT1G26790, AT2G41550, CPK22, AT2G40230, AT1G12590, AT1G08230, AT4G13190, AT5G59680, AT5G51310, APT5, GSO1, WRKY66, NF-YB12, VIT1, AT2G36330, AT4G15160,
FRB1, AT4G33980, HEMA2, DD18, A/N-InvB, AT5G45720, AT1G29520, AT5G52055, AT4G06646, AT4G30030, AT1G11230, AT4G22820, BZO1, AT4G03873, SR1, AT4G33230, SKOR, AT3G30247, AT3G29034, MAP65-5, AT1G26795, AT2G33830, AT4G08220, MYB39, LRL3,
SDR2, AT3G48200, AT2G26240, MES15, SLAH1, AT5G27280, UGT74F2, AT5G16350, AT5G33253, AT1G02460, AT5G09770, TET14, AT3G26820, AT5G57910, UMAMIT34, AT2G26695, AT2G33090, HB27, DFB, AT4G24930, ACR3, AT1G53050, AT5G63190, AT1G72480, AT5G17830,
AT2G26790, UNE2, AT3G27400, MIR842, AT2G04580, AT3G23680, XRI1, AT4G23030, CCD8, AT1G78140, CRK, AT1G49470, AT5G47440, AT3G55470, GILP, PES2, AT1G74940, AT1G28695, AT2G38900, RK3, AT5G20030, AT4G10150, AT5G66950, AT3G55720, LAC16,
AT1G22420, MUR1, CYP714A2, CHX2, AT1G63630, AT4G14930, AT3G46710, AT2G37150, AGT, AT1G72590, AT2G02780, AT2G26440, AT1G66250, AT1G10330, AT2G44340, LEC2, AT3G14515, AT1G70750, AT1G06020, AT2G25605, CDG1, HK1, AT2G35260, AT2G05330, ATHXK4,
AT1G67750, CHX16, AT4G33660, AT1G15590, ABCG4, AAP3, CYP81D2, FD1, C4H, AT4G16330, XTH24, AT5G57655, AT4G16045, CYP71B22, AT1G61710, DGK4, AT1G21528, AT5G57010, FOLB3, BLH11, AT5G26617, AT2G33255, AT1G23330, XTH21, AT4G24300,
AT5G42470, CRK38, AT2G37585, AT2G15240, RLP51, AT2G28280, AT1G72780, RIC1, UCC3, MEE66, AT1G22580, AT1G59790, AT3G47341, AT1G26690, ABCA10, cwINV6, ABCG39, AT4G01290, NAC028, ERD6, CRK37, AT2G40350, AT5G19170, AT4G24140, AT1G18470,
AT1G07560, AT1G68710, AT5G16890, IDD1, AT3G05260, AT4G12640, AT3G49440, AT5G61228, AT1G78820, AT3G58310, AT1G69030, AT1G11940, AT1G06590, PLDP2, CRLK1, PSBQ-2, NADK1, AT1G47310, AT5G39090, BSK3, PIN3, AT4G03364, VAM3, AT5G57400, AGP41,
AT1G52343, THI2.1, ATBFRUCT1, PAP28, AT2G05518, AT3G50150, AT4G33890, AT1G12180, AT3G05130, AT3G21590, ARO4, AT1G15450, AT5G56390, AT1G73810, AT2G42470, UGT74E2, AT1G68350, PHS1, AT4G39955, AT4G31630, PSK1, AT1G09010, SPK1, AT4G39840, AT4G17765,
AT3G05400, AT1G15530, AT2G13116, AT5G22460, AT5G03510, AT1G67420, AT2G14790, CuAO1, CYP81D3, ACT4, AT3G20966, AT4G03380, VOZ1, EDA6, PSAD-1, AT4G26810, RPS6, AT4G39290, AT4G33720, TFIIIA, AT5G62360, AT2G19530, SKL1, AT1G52470, AT4G38030,
AT5G36230, AT5G36270, ARLA1B, AT1G01390, AT1G20520, SNX2b, IP5PI, AT2G31050, AT3G45210, AT5G53780, AT4G14990, AT3G44060, AT3G03000, SIM, AT4G18255, AT1G64385, AT1G05320, PCK1, AT1G79160, AT1G61610, WRKY9, AT4G32480, AT1G63280, PHB5, AT1G56423,
GPAT5, AT1G13370, GDI2, ATMAP65-6, AT4G14280, PSBR, AT4G22760, AT1G53543, AT2G32430, AUX1, AT5G44730, PDIL5-2, AT3G14710, AT5G02090, CYP81D11, AT4G15720, AT3G44770, AT1G18871, DWF4, AGP10, AT5G42940, KAC2, AT3G58430, AT1G46552, ACLA-1,
LRB3, RR20, AT3G03930, EXO70H8, AT3G62630, AT2G41800, AT2G42710, AT3G46800, AT2G05430, AT1G52315, bHLH093, AT1G35610, AT2G28150, FIM1, SMAP2, AT2G13420, AT1G57580, CYP78A8, RR13, AT1G70400, AT4G27300, ADT5, ARI16, AT2G14535, AT3G13840,
AT4G24160, AT2G27900, AT1G25400, WRKY48, AGL6, AT1G69570, AT4G22580, SRPK4, BZIP53, AT3G20820, RGL3, AT2G24140, RTM1, AT3G60690, AT3G19430, AT1G22930, TOM1, AATP1, AT3G50090, AT1G17910, PEL3, AT1G76230, AT2G23680, AT4G40020, HAP8,
LCAT3, DREB26, AT5G11960, CYP71B29, AGL95, AT1G07930, PIMT1, AT3G16175, AT2G20690, AGD2, SBTI1.1, TAS3b, PER64, AT3G09010, PFA-DSP2, AT1G73450, MIA40, AT1G53625, AT1G63340, GLIP1, MOS6, AT3G28950, AT5G59110, AT2G28426, GLR1.3,
MIR172b, AT2G11890, AT5G18600, CYP86B1, AT2G05830, WIT2, AT4G38860, AT5G41320, ML1, AT2G39782, AT3G21140, SHB1, IDD2, MC5, AT4G12065, EMB2799, VSR2, CYP78A10, AT4G20040, CYP71B18, AT1G80060, AT1G11330, AT5G65180, AT1G36220, CYCT1;1,
AT5G45880, GH9B10, AT3G45790, UFO, HEMA3, AT4G18282, NAC017, NAC023, ATPP2-B3, AT1G57620, AT4G16050, AT3G33070, ABCG8, AT1G58390, SWEET8, AT4G10070, HR4, AT5G10110, FSD2, NADP-ME1, AT5G09570, AT3G58220, PLIM2a, YUC3, AT2G34610,
AT4G39780, AT3G46720, KT5, AT4G16720, PCB2, KP1, AT3G20975, TRM4, AT2G32179, AT1G16960, TBL8, GALS3, AT3G56880, AT5G03880, AT4G18335, IAA29, CIL, AT1G67520, AT1G77660, AT1G12380, AT1G30860, AT3G51760, AT2G39210, AT5G42830, AT1G51802,
NIP4;2, AT1G66190, AT3G04180, AT1G76620, AT4G29650, AT3G27110, AT4G05240, GOA, MYB105, AT3G56050, PGLCT, AT5G35631, AT5G43030, AFB5, ATTPS6, MIR172e, AT5G21105, PUM7, AT2G04070, AT3G09550, AT2G24730, AT5G60022, CYCA3;3, PS2, AT2G25450,
CYCA2;4, HMT-1, AT4G01230, AT1G20030, AT1G31370, AT3G56730, AT3G49830, LCR54, AT5G58750, AT1G18980, AT3G58770, TRE1, AT5G18310, SCRL1, AT5G54150, WRKY75, AT1G76660, AT5G06560, TSD2, RLP48, XND1, AT3G44960, AT2G07550, AT5G10590, UGT72E2,
RNS1, AT2G29010, AT1G67865, AT1G44160, AT1G17010, AT5G63690, AT3G63380, AT4G06557, AT1G26420, AT2G16505, MYBL2, AT5G39990, AT1G03457, IAGLU, BGLU29, PLP6, AT2G16380, AT1G11160, BHLH100, AT3G44780, AT3G45950, AT1G30670, KT2/3, AT1G61860, AT5G43455,
AT5G61390, AT4G34480, AT2G40270, AT3G45050, AT1G53630, AT1G18810, NAC070, RGLG1, ATCOAE, BGAL8, AT1G55615, AT2G36030, LAG13, MIOX2, AT3G42820, AT3G24130, JAZ1, LRL1, AT3G14520, AT2G22460, AT3G26235, CYP71B34, AT2G44830, AT1G31540, AT1G56300,
AT5G55100, PAL3, 3BETAHSD/D2, AT1G31730, AT5G53770, AT4G03285, AT1G11370, MGT5, AT2G43240, AT1G14120, AT5G29560, AT1G72855, AT5G63820, RKD1, AT3G58300, CESA4, AT2G43610, AT1G52430, AT2G34380, AT3G07310, PWD, AT1G13630, CDC25, AT4G33810, AT2G25320,
CPK14, NAC069, AT2G39690, AT2G33520, AT1G30282, IP5PII, UMAMIT8, AT5G03330, AT5G17350, AT5G59770, AT3G55840, GTE7, AT2G14450, AT3G46370, AT5G63941, AT2G41780, AT2G05410, UCH3, AT5G09480, AT1G30060, AT5G12070, AT5G03580, AT3G07320, AT5G53895, AT1G33640,
AT5G05890, AT3G60075, TUB2, AT4G04410, AT1G43630, BBX21, AT4G32020, CHX6A, ADT1, SPHK1, AT1G03590, BGAL17, AT3G03580, AT3G59840, AGL99, AT3G43870, AT1G47485, PSBO1, AT2G22230, AT3G59680, AT1G54035, AT4G34330, AT3G19470, AT1G58460, AT1G75050,
AT1G29160, AT2G29610, TEL1, AT4G17420, AT3G24240, sks8, ROH1, AT4G26170, AT3G60700, TT16, AT5G67550, UBP17, AT1G36730, MYB98, MYB59, ESM1, AT5G45000, AT3G21050, HB-2, Plsp2A, AT1G13640, AT5G45210, COBL11, IQD7, AT1G31750,
AT3G09960, scpl29, AT1G65110, AT5G24450, AT2G40360, AT5G22760, CCL, AT4G13620, EMB140, LTP5, AT5G61890, AOP3, NAS1, BRC1, AT4G39600, SCP2, POK, ZFN3, IKU2, AT4G22592, AT5G04810, AT1G22690, AT4G08135, AT2G25735, AT5G57785,
AT2G01900, CYP71B37, EC1.5, AT1G35760, NAC093, AT1G53360, EMB1895, AT3G16280, AT3G25600, AT2G12340, AT4G09100, CRD1, AT1G62510, AT4G32230, AT5G65950, AT1G78110, GLYI7, AT3G48526, AT1G62550, CYP72C1, ZIP5, ERD14, AT5G04250, ADK1, NdhO,
AT5G38100, ARP6, AT5G53750, AT2G01720, CRK13, AT5G09795, MYR1, AT2G04170, AT1G61330, RAB7A, UGT85A7, AT1G29660, scpl35, AT5G38210, AT4G15450, AT5G53905, AT4G32785, AT4G12520, ATAUX2-11, AT5G14440, EMB2730, SBP2, 3xHMG-box1, AT4G22066, DIS2,
AT5G26100, ABCG13, AT5G63710, AT1G44120, AT3G52860, AT2G43180, MPK15, AT1G06265, AT4G15955, AT5G38030, AT4G10300, AT4G24170, UBP1B, AT3G01430, AT2G29070, AT2G36920, AT4G22730, EXO70E1, AT2G21380, ATSAC1B, AT5G17847, PR4, AT3G15280, AT1G74820, AT3G43850,
MBD7, AT4G11910, AT1G64800, AT1G48990, RTFL9, MAN7, KOR2, ROP1, AT2G21210, CYP71B4, AT1G21220, AT3G14870, AT5G67460, CID5, AT3G19460, NDT1, AT1G17860, AT5G43240, CYP76C6, AT3G44755, CCR2, AT1G21350, JAL34, AT1G31900, AT2G42180,
JAC1, WRKY23, AT5G45190, HO4, GLR1.1, AT1G57660, AT3G44970, TPX2, AT1G21695, AT3G15040, VHA-A, SNRK2-8, AT5G25615, AT1G28120, NUDT22, AT4G35837, TBL20, AT4G22758, AT2G24460, GSTU25, AT3G20220, AT2G01820, COBL5, AT5G04700, AT1G27690,
AT4G10660, AT1G49870, AT4G36700, PAP13, AT1G27170, AT4G28100, TPR13, AT1G36420, ASG2, LCR72, AT5G61180, ARL2, ST2A, ERF13, AT2G07687, AT1G24060, AT2G19410, AT1G51980, AT1G64180, SEP4, AT1G33670, BT4, AT3G13672, CSY1, AT5G32470,
AT3G48830, AT5G51195, GNA1, SIG4, PYL10, RLP1, AT3G09110, AT2G16520, BEH1, OFP1, AT1G58070, AT5G52880, AT4G20810, BRH1, AT1G55070, TK1b, AT5G26080, AT5G53440, KCS1, AT5G38870, ABCI19, MIR394a, GA20OX4, AT4G15390, AT2G23790,
AT1G77095, AT3G22968, SLD5, AT3G23060, AT3G15770, AT5G46080, AT1G67570, AT3G03852, AT5G28637, AT2G15640, ABCG5, AT3G14760, AT3G12640, AT5G26010, AT4G17210, FYPP1, AT3G24670, HAC2, AT5G54930, AT4G18180, AT3G19530, AT1G44080, AT5G44345, GLTP3, AT2G25950,
AT4G27720, AT3G03080, SUE4, CSLA02, AT4G27480, AT2G34040, AT5G02170, AT5G36260, AT5G05420, AT1G49310, AT5G17590, AT5G37870, AT3G02750, scpl17, AT1G09935, AT4G14740, AT5G16235, AT1G30880, RGP3, RLP33, AT4G35360, AT5G48690, PBB2, CHAL, AT3G21670,
AT2G21640, AT5G25420, PSAH-1, NAC049, AT5G64160, AT1G76892, AT1G22100, BZIP24, YUC1, CIPK4, AT5G52450, VHA-E3, AT5G55950, ATS3, GTA2, AT1G26620, AT3G03870, AT1G71360, AT1G22570, CAM3, BZIP25, UTR1, AT3G26490, CRF2, AT5G16280,
AT3G08780, AT4G22190, AT2G15695, AT4G37660, AT3G16190, AT5G44630, AT5G58160, AT2G36040, PMT5, FaTA, AT3G13040, AT5G41580, AT2G35360, AT1G35870, AT4G04960, AT5G04830, AT3G24690, IQD14, AT5G29090, AT2G19220, AT1G73340, AT5G16470, MC9, AT5G55060, AT1G01710,
AT5G38386, ABCI21, DRH1, AT3G22720, AT1G31670, AT5G41060, AT1G54220, JMJ18, AT3G09080, AT1G26390, ATATH8, WES1, NET2C, TGA7, AT2G47280, PDC3, AT1G64235, RR2, SGR9, bHLH071, VAB1, RCI2A, AT5G65040, APS4, GAE5,
AT3G22970, AT5G35111, AT3G13432, ROPGEF4, p24beta2, AT1G32250, AT3G06310, AT1G58280, KCS21, AT3G19330, AT3G10350, AT5G59690, THH1, AT4G26770, AT4G13120, AT4G12334, LEA7, AT1G60590, AT4G36808, AT1G14580, AT1G61600, AT5G62820, PME61, EC1.3, AT5G59790,
HOL3, AT3G53400, RAV1, SHW1, AT4G00893, AT1G71940, AT3G02100, AT4G35160, KUP11, AT1G31245, AT1G23410, ASE3, AT2G23400, AT2G42490, PTAC13, AT2G41390, AT1G61750, AT5G61110, AT5G64640, RGF6, WRKY64, AT4G10480, AT1G75140, AT5G37476, AT3G44091,
AT3G22133, AT4G29620, AT1G43010, AT5G02640, AT1G65342, AT3G20655, PUM18, MLP28, TDX, AO1, AT2G30220, AT1G19560, AT5G34854, AT3G57250, AT1G07400, AT4G21570, AT3G05440, AT3G58030, CYP78A7, NAC048, AT1G30190, ARF11, AT2G38790, SOB5, AT1G51840,
LrgB, AT1G49500, PAC1, AT5G59100, AT1G04500, IDD16, WTF9, NBP35, AT5G07380, UGT75B2, AT4G04404, AT5G03380, AT1G66830, AT2G17680, AT1G32890, AT2G23060, UMAMIT25, AT2G23450, AT4G11800, HB40, AT1G42240, AT4G10080, AT1G21510, AT2G24160, AT4G37510,
AT4G02630, RBOHA, AT4G34555, FLA21, AT1G22080, AT5G40910, SMAP1, RHS6, AT4G12410, AT1G17340, AT5G39010, IAA1, AT4G00530, MGL, HRD, GP ALPHA 1, VIM1, AT2G16210, AT1G48780, AT5G42120, AT3G49400, SNL6, NSP2, NAP, AT1G22610,
AT2G43210, RABH1a, AT3G55550, AT2G43460, AT1G36440, AT1G28070, AT1G27285, SAUR20, HAT2, AT1G19840, WRKY3, AT5G44565, HB4, STP14, ERF53, AT1G50130, EXO70C2, AT3G26950, AT4G11900, AT2G02840, AT1G33700, PDE135, AT1G48870, AT1G02952, AT1G74770,
RPS4, AT5G45790, AT3G10240, AT2G28400, GDI1, AT1G76210, GUS1, AT3G51930, AT2G28200, AT4G29690, AT3G23360, ALD1, AT5G40790, AT3G44100, AT4G29930, AT3G30805, AT1G44130, AT2G29620, AT1G61688, AT5G67290, GALK, SIP3, PAL4, AT1G31050, AT1G29760,
AT3G50030, AT5G52620, AGL8, PMT6, AtIPCS3, SPL9, AT4G33620, GGT2, AT1G70250, TTN1, AT1G19880, AT4G07945, AT5G52420, SCAMP4, AT5G25360, AT3G46630, AT1G19230, AT1G73740, AT2G05960, PREP1, AT3G62320, AT2G42510, ACYB-2, AT4G01985, AT2G38695,
SETH3, AT3G50010, AT2G39710, AT4G29580, AT1G28180, PERK7, AT3G60760, AT5G48680, AT2G48020, AT4G08136, AT1G33840, AT4G22640, FNR1, MAPKKK13, VPS2.3, PP2C52, AT2G15910, AIG1, AT3G12930, AT1G78400, AT5G49640, AT3G03290, TCP15, PUM13, AT4G21437,
CLE14, CYP79C2, AT1G56030, AT1G52820, AT1G05070, TRM10, AT5G18340, AT3G28958, AT4G01355, AT1G62190, AT3G44005, AT3G07200, UCH2, COBL10, CLE9, AT2G23690, AT4G00467, AT5G18130, AT2G43150, E1 ALPHA, LAC14, AT5G51930, AT5G61120, AT3G49460, AT3G44796,
AT4G34760, CYP71B38, AT3G02500, UMAMIT16-psi, PP2-B2, AT4G18905, FD, AT5G54865, AT5G43550, PK3, AT3G61720, AT4G02190, AT3G05160, AT1G20150, AT4G01925, AT5G41765, AT1G68470, AT4G25920, AT5G44990, AT1G61620, AT1G21975, FPF1, AT1G29320, CRR7, AT2G38580,
BIP3, AT1G16740, ABCG2, LUL4, FRU, AT5G17580, CIB5, AT3G32980, AT5G45630, WOX12, AT1G80960, AT1G26450, AT2G24592, MSRB9, MSL5, AT1G11860, AT2G04150, AT5G65500, AT3G06590, AT5G39540, UMAMIT28, PUP6, AT5G51260, XTH29, AT3G55540,
AT5G18910, AT5G46680, BLH5, TPPH, AT1G03990, AT4G13285, AT4G09987, AT4G12790, AT1G11990, AT4G35110, AT1G04425, CIPK1, NAC6, AT5G46610, AT4G10596, AT3G19250, AT3G56350, ACD1-LIKE, AT1G07795, AT1G72220, emb2076, AT1G56242, NRT1.7, DPE2, AT2G05320,
AT2G45840, AT5G53960, RDR1, AT5G58120, AT4G29050, AT2G17740, AT2G06000, UBC17, AT1G65560, AT2G34480, IAA30, scpl46, AT5G14130, iqd15, AT5G28190, AT5G42930, AT5G18015, AT3G27865, AGP1, AT5G01660, AT1G45063, NAT8, AT3G50800, AT2G44500, AT5G52890,
UGT73B4, AT2G10990, AT4G15980, EMB2423, BIO1, NAC3, AT1G55360, AT5G19540, AT5G44440, AT2G29970, NAC097, AT1G63950, AT1G55660, AT2G10589, AT3G30281, AT4G00160, AT5G53590, AT5G20260, SKIP1, CCP3, AT5G54480, AT5G35960, AT4G08652, AT2G12770, PDE247,
ELF8, SLG1, AT1G49960, AT2G05420, EBS3, PGM, AT1G69910, SUVH9, AT3G55590, AT4G10390, AT5G64180, AT1G52120, LPPepsilon2, NAC045, AT1G21660, AT4G35240, AT4G03370, AT5G44680, AT1G66920, AT5G38240, SUVH6, NRPB4, NAC012, HLS1, AT2G12890,
AT5G35932, AT4G01760, AT5G56040, AT3G53930, BLT, AT5G27889, AT5G52490, PGSIP3, AT5G62627, SYP52, GNL1, AT2G34930, AT3G14860, AT3G59570, TIM17-1, AT2G19260, PKS2, GLR2.9, FRA8, AT3G55700, AT2G18140, AT1G33220, AT1G26970, AT3G04780, AT1G29650,
LACS1, AT1G73750, AT5G38393, AT1G11640, AT1G69950, AT5G27300, AT4G29310, AT4G11810, AT2G06985, AT4G14240, PKS1, MRH1, AT3G05155, DML1, FIS2, AT4G12940, AT3G61560, RHL41, CAX5, AT5G57960, AT2G29180, AT1G71910, AT3G21755, NAC103, ACAT2,
CVL1, AT4G30240, SOT16, EXPB2, MIR156f, ABCG26, AT1G79150, NADP-ME3, TIM44-2, AT5G28620, NAC036, SNL2, AT3G19320, AT5G37310, AT5G06260, AT2G48060, CPK34, AT4G02715, AT5G24070, AT3G50900, AT1G14390, AT4G13500, AT1G02020, AT1G49560, AT1G26200,
AT3G23770, AtMYB103, XTH4, IAA2, scpl36, AT4G37180, AT1G74360, AT2G24650, AT5G06110, PMT2, AT3G45460, RD2, AT2G30300, AT5G14730, AT2G17460, CYP96A5, AT1G57550, AT3G06630, APX6, AIR3, ORP1A, SDH2-3, AT5G13940, OPT1, AGL52,
ELF3, AT5G53990, AT5G45640, CYP710A3, GSL09, AT4G32790, SYP73, MKK8, AT2G23390, AT3G51325, AT2G15130, GLU2, AT5G24080, NTL, CLE2, HSFC1, AT4G34320, AT4G15953, AT1G16225, AT4G01895, AT4G39020, PCL1, ABCE3, ABCB5, AT5G27043,
ATERDJ3B, AT1G18490, AT1G36490, AT5G13970, AT3G63003, AT4G11610, AT1G31490, EDF3, AT3G15604, NHL25, AT4G12200, 4CL2, TRM23, AT2G38010, AT3G01950, NLP7, GGP3, AT1G75800, AT5G54700, CYP83A1, AT4G06700, GA2OX6, AT5G19970, AT5G53048, AT1G26660,
PAP25, AT4G12930, AT3G15810, FAD5, AT2G37020, LOX6, AT1G52490, TOC75-I, GA20OX2, AT1G32172, MS5, AT5G34945, AT1G60160, AT3G43710, AT1G80380, HA8, RPL, CYCP4;3, AT1G03050, AT4G20420, AT2G03270, AT4G12450, AT3G18500, AT5G58820, AT4G29610,
AT3G18860, AT2G42150, AT3G48480, MYB72, ATBETAFRUCT4, AT3G60972, AT1G26799, AT2G40390, AT3G14517, TPR12, AT5G44060, EMB3126, AT4G15990, RPS5B, AT1G31450, AT1G27270, AT3G44713, AT5G57670, ARAB-1, RAP2.11, AT3G12965, CPT, AT1G20735, AT1G66450, AT4G19112,
SCE1, CSLC04, AT3G59260, NET1B, AT4G33800, AT5G13140, HIPP25, ABCC4, AT4G16200, AT2G42170, BGLU28, AT5G67350, AT2G42860, AT5G01030, CYP94C1, AT1G18550, AT2G36835, AT3G23550, PDF2, AT1G01130, AT3G59340, WAK4, ELIP2, AT1G13970, sks11,
AT4G39560, GA20OX3, ERL1, AT1G67510, PMSR1, AT3G45260, AT3G45810, AT4G16770, UGT71B8, BBX12, DXPS1, AT3G53075, RTM3, AT1G05340, AT4G12740, YUC8, AT5G39785, AT1G05510, AT1G49110, SNF7.2, AT1G73510, AT2G35080, TTL4, AT3G22800, AT2G25310,
AT3G21040, AT1G02575, AT1G67300, AT5G12900, AT3G59580, COPT3, AT3G18570, CSLD4, AT5G48605, MSH6, AT4G36988, AT4G37380, CDKC;1, MIR852, G3Pp3, AT1G23205, AT4G11393, AT1G70120, ROPGAP3, PEN1, PROT1, KUP10, AT1G12244, GRL, AT2G24130,
AT5G48130, AT1G30440, AT2G10800, AT1G52060, BOP1, LEA18, AT3G13335, AT5G37210, AT5G23920, AT5G35830, SAP, AT1G06070, AT4G32820, HCA2, AT1G63600, MYB86, AT1G63980, BAS1, AT5G56060, AT1G14910, AT3G26880, AT2G14690, AT1G64830, MSRB7, KCS3,
LPR2, IQD6, GH9B5, AT5G53700, CDC20.1, AT5G16360, CYP76C4, AT1G32970, EMF1, AT5G52050, YSL7, AT1G56210, AT1G50930, OCT6, AT1G16760, AT2G05120, AT1G52370, AT3G60150, AT4G19902
